Organism: Gallus gallus
Source: Gene Ontology annotations
Aspect: molecular function
Evidence codes: IBA biological aspect of ancestor

Genes annotated directly (1):
- PREP (prolyl endopeptidase): enables, IBA

GO term: oligopeptidase activity
Catalysis of the hydrolysis of a peptide bond in an oligopeptide, i.e. a molecule containing a small number (2 to 20) of amino acid residues connected by peptide bonds.
Identifier: GO:0070012
Parent terms: is a endopeptidase activity
